Disease: autosomal dominant intellectual developmental disorder 66
Species: Rattus norvegicus
Database: Alliance of Genome Resources disease annotations
Description: An autosomal dominant intellectual developmental disorder characterized by global developmental delay with mildly to moderately impaired intellectual development and mild speech delay that has material basis in heterozygous mutation in the ATP2B1 gene on chromosome 12q21.
Identifier: DOID:0061039
Synonyms: ATP2B1-RELATED DISORDER; autosomal dominant mental retardation 66; MRD66
Parent terms: is a autosomal dominant intellectual developmental disorder
Evidence codes: IEA electronic annotation

Associated genes (1):
- Atp2b1 (ATPase plasma membrane Ca2+ transporting 1): implicated via orthology, IEA based on ATP2B1 (Hsa)
